PMC3958134-tx400402j Si 004.xlsx-PS down-Unnamed 6
Homo sapiens, Enrichr library Rummagene signatures

Study: PMC3958134
Set type: gene sets mined from supplementary tables of open-access papers
Resource: https://rummagene.com/

Labelled down (23):
- CNKSR2 (connector enhancer of kinase suppressor of Ras 2)
- COL4A6 (collagen type IV alpha 6 chain)
- GLUD1 (glutamate dehydrogenase 1)
- GLUD2 (glutamate dehydrogenase 2)
- GPRC5B (G protein-coupled receptor class C group 5 member B)
- GREB1L (GREB1 like retinoic acid receptor coactivator)
- GTF2H5 (general transcription factor IIH subunit 5)
- IGFBP3 (insulin like growth factor binding protein 3)
- LFNG (LFNG O-fucosylpeptide 3-beta-N-acetylglucosaminyltransferase)
- LHX2 (LIM homeobox 2)
- LIX1 (limb and CNS expressed 1)
- MATN2 (matrilin 2)
- NR2F2 (nuclear receptor subfamily 2 group F member 2)
- NRG1 (neuregulin 1)
- NSUN7 (NOP2/Sun RNA methyltransferase family member 7)
- NXPH3 (neurexophilin 3)
- PRND (prion like protein doppel)
- SLC35G1 (solute carrier family 35 member G1)
- SOCS3 (suppressor of cytokine signaling 3)
- SPAST (spastin)
- YPEL1 (yippee like 1)
- YPEL2 (yippee like 2)
- ZFYVE16 (zinc finger FYVE-type containing 16)
